Organism: Homo sapiens
Source: miEAA, GO Annotations indirect mature

microRNAs (65):
hsa-miR-5694, hsa-miR-96-3p, hsa-miR-6878-3p, hsa-miR-888-5p, hsa-miR-20b-5p, hsa-miR-4801, hsa-miR-491-3p, hsa-miR-20a-5p, hsa-miR-383-3p, hsa-miR-3609, hsa-miR-142-5p, hsa-miR-502-3p, hsa-miR-379-3p, hsa-miR-519d-3p, hsa-miR-4495, hsa-miR-1976, hsa-miR-4524a-3p, hsa-miR-501-3p, hsa-miR-200a-3p, hsa-miR-4670-3p, hsa-miR-6792-5p, hsa-miR-101-3p, hsa-miR-139-3p, hsa-miR-200c-3p, hsa-miR-93-5p,
hsa-miR-195-3p, hsa-miR-4796-3p, hsa-miR-6821-3p, hsa-miR-4802-3p, hsa-miR-411-3p, hsa-miR-595, hsa-miR-3973, hsa-miR-16-2-3p, hsa-miR-95-5p, hsa-miR-4511, hsa-miR-640, hsa-miR-106a-5p, hsa-miR-6079, hsa-miR-17-5p, hsa-miR-186-5p, hsa-miR-4263, hsa-miR-5010-3p, hsa-miR-378a-5p, hsa-miR-6848-3p, hsa-miR-3133, hsa-miR-4804-3p, hsa-miR-548ah-5p, hsa-miR-2113, hsa-miR-200b-3p, hsa-miR-1193,
hsa-miR-5590-3p, hsa-miR-520h, hsa-miR-6790-3p, hsa-miR-526b-3p, hsa-miR-2392, hsa-miR-6843-3p, hsa-miR-582-5p, hsa-miR-380-3p, hsa-miR-4537, hsa-miR-568, hsa-miR-106b-5p, hsa-miR-340-5p, hsa-miR-4731-3p, hsa-miR-520g-3p, hsa-miR-4789-5p

microRNA set: positive regulation of ferrous iron binding (GO:1904434)
